GO term: cellular response to prostaglandin E stimulus
Species: Danio rerio
Database: Gene Ontology annotations
Description: Any process that results in a change in state or activity of a cell (in terms of movement, secretion, enzyme production, gene expression, etc.) as a result of a prostagladin E stimulus.
Identifier: GO:0071380
Parent terms: is a response to prostaglandin E; is a cellular response to prostaglandin stimulus; is a cellular response to alcohol; is a cellular response to ketone
Aspect: biological process
Evidence codes: IBA biological aspect of ancestor

Genes annotated directly (2):
- ptger2b (prostaglandin E receptor 2b (subtype EP2)): involved in, IBA
- ptger4b (prostaglandin E receptor 4 (subtype EP4) b): involved in, IBA
